# NONHSAG002462

Organism: Homo sapiens
Source: miEAA, NPInter mature

microRNAs (2):
- hsa-miR-129-5p
- hsa-miR-143-3p
